abdominal 7 ventral longitudinal muscle cell
Drosophila melanogaster, FlyBase phenotype annotations (phenotypic class, or the anatomical structure affected)

Any muscle cell (FBbt:00005074) that is part of some abdominal 7 ventral longitudinal muscle (FBbt:00058738).

Identifier: FBbt:00000936
Synonyms: A7 VL cell
Parent terms: is a A1-7 ventral longitudinal muscle cell; is a abdominal 7 longitudinal muscle cell; part of abdominal 7 ventral longitudinal muscle
Child terms with annotated genes: muscle cell of abdominal 7 ventral longitudinal muscle 1 (3); muscle cell of abdominal 7 ventral longitudinal muscle 2 (1); muscle cell of abdominal 7 ventral longitudinal muscle 3 (2); muscle cell of abdominal 7 ventral longitudinal muscle 4 (4)

Genes whose perturbation gives this phenotype (1):
- insc (inscuteable): insc<3> PMID:9347916

Further genes annotated to more specific terms (6):
Tig, numb, rho, if, Fas3, mys
